# mitochondrial tRNA threonylcarbamoyladenosine modification

Organism: Candida albicans SC5314
Source: Gene Ontology annotations
Aspect: biological process
Evidence codes: IBA biological aspect of ancestor

The attachment of a carbonyl group and a threonine to the amino group of the adenine residue immediately 3' of the anticodon, in mitochondrial tRNAs that decode ANN codons (where N is any base).

Genes annotated directly (1):
- CAALFM_C400810CA (putative N(6)-L-threonylcarbamoyladenine synthase): involved in, IBA

Identifier: GO:0072670
Synonyms: mitochondrial tRNA t6A modification
Parent terms: is a tRNA threonylcarbamoyladenosine modification; is a mitochondrial tRNA modification
